# decreased tumor necrosis factor secretion

Organism: Rattus norvegicus
Source: Rat Genome Database, Mammalian Phenotype annotations

reduction in the production or release of a serum glycoprotein produced by activated macrophages and NK cells and involved in initiating local inflammatory responses, particularly by its action on the endothelium of local blood vessels; its actions result in increased vascular permeability and induction of expression of adhesion molecules on the endothelium

Genes whose perturbation gives this phenotype (1):
- Tlr4 (toll-like receptor 4): PMID:24199847

Identifier: MP:0008561
Synonyms: decreased cachectin secretion; decreased TNF secretion; decreased TNFA secretion; decreased tumor necrosis factor alpha secretion; decreased tumour necrosis factor alpha secretion; decreased tumour necrosis factor secretion
Parent terms: is a abnormal tumor necrosis factor secretion
